Thyroxine-Binding Globulin Deficiency
Homo sapiens, Rat Genome Database disease ontology annotations

Identifier: DOID:9005007
Parent terms: is a X-linked monogenic disease
Child terms with annotated genes: Inherited Thyroxine-Binding Globulin Deficiency (1)
Evidence codes: IAGP association of genotype and phenotype

Genes annotated directly (1):
- SERPINA7 (serpin family A member 7): IAGP from ClinVar
